Organism: Candida dubliniensis CD36
Source: Gene Ontology annotations
Aspect: molecular function
Evidence codes: IEA electronic annotation

Genes annotated directly (1):
- CD36_83380 (uncharacterized protein): enables, IEA

GO term: Glc3Man9GlcNAc2 oligosaccharide glucosidase activity
Catalysis of the exohydrolysis of the non-reducing terminal glucose residue in the mannosyl-oligosaccharide Glc(3)Man(9)GlcNAc(2).
Identifier: GO:0004573
Synonyms: mannosyl-oligosaccharide glucosidase (processing A-glucosidase I) activity; trimming glucosidase I
Parent terms: is a alpha-glucosidase activity
